# glucosidase activity

Organism: Homo sapiens
Source: Harmonizome dataset GO Molecular Function Annotations 2015
Set type: molecular function

Catalysis of the hydrolysis of glucosyl compounds, substances containing a group derived from a cyclic form of glucose or a glucose derivative. (Gene Ontology, GO_0015926)

Genes (10):
AGL GAA GANAB GANC GBA2 GBA3 KL MGAM MOGS SI

Link: http://amigo.geneontology.org/amigo/term/GO:0015926
